# familial partial lipodystrophy type 2

Organism: Xenopus laevis
Source: Alliance of Genome Resources disease annotations
Evidence codes: IEA electronic annotation

A familial partial lipodystrophy characterized by autosomal dominant inheritance of loss of subcutaneous fat from the limbs and trunk that has material basis in mutation in the LMNA gene on chromosome 1q21.

Associated genes (2):
- lmna.L (lamin A/C L homeolog): implicated via orthology, IEA based on LMNA (Hsa)
- lmna.S (lamin A/C S homeolog): implicated via orthology, IEA based on LMNA (Hsa)

Identifier: DOID:0070202
Synonyms: Dunnigan syndrome; familial lipodystrophy of limbs and lower trunk; familial partial lipodystrophy Dunnigan type; FPLD2; partial lipodystrophy, Dunnigan
Parent terms: is a familial partial lipodystrophy; is a autosomal dominant disease; is a Laminopathies
